Set: GOCC_MITOCHONDRIAL_MATRIX
Species: Mus musculus
Database: MSigDB 2026.2.Mm, GO cellular component
Description: mitochondrial matrix
Exact source: GO:0005759

Members (444):
Dlat, Lrrk2, Hadh, Mrm1, Ddx28, Hibadh, Poldip2, Gls, Chpf, Sdhd, Etfbkmt, Fastkd3, Exd2, Mrps33, Fech, Gatd3a, Aldh7a1, Atxn3, Suclg2, Gm45837, Wars2, Yars2, Alas2, Acadsb, Mrps15,
Lrrc59, Ptcd1, Aldh1b1, Brca1, Pdss2, Mars2, Trub2, Sod2, Sucla2, Ak4, Star, Primpol, Mrps23, Glrx2, Mrpl9, Pyroxd2, Mrpl19, Mrps18c, Hmgcs2, Pdk3, Coasy, Gcdh, Clpp, Mrpl23, Mrpl22,
Mdh2, Ngb, Mrpl38, Pdk2, Mrpl40, Mrps25, Pin4, Trp53, Mrps14, Dbt, Dars2, Ndufa10, Pdpr, Nampt, Mrpl36, Mettl15, Eci1, Vdac1, Dmgdh, C1qbp, Mettl17, Mthfsl, Tbrg4, Bloc1s1, Gtpbp10,
Mterf1b, Msra, Mrpl12, Gstz1, Park7, Pptc7, Cdk5rap1, Mipep, Mrpl1, Mrpl20, Mrpl17, Nsun4, Nars2, Mrpl41, Maip1, Nubpl, Gpt2, Ndufa9, Sdhaf3, Acot2, Got2, Cps1, Fpgs, Mlycd, Supv3l1,
Mrps22, Rps3, Mrps35, Acads, Acot9, Mrps11, Sirt3, Mtg2, Fastkd5, Ivd, Pmpcb, Ethe1, Ngrn, Ppm1k, Sdha, D2hgdh, Lonp1, Mrps7, Mthfd2l, Acadl, Polg2, Mrps18a, Ccnb1, Pcx, Glrx5,
Pck2, Tfb1m, Etfb, Slirp, Nme6, Fastkd2, Chchd1, Aldh5a1, Tst, Sdhaf4, Aurkaip1, Mrpl18, Tert, Mrm2, Rad51, Alas1, Mrpl16, Mtres1, Mettl4, Mrpl15, Mrpl13, Mettl8, Tefm, Ttc5, Sdhaf1,
Guf1, Mmut, Mrps34, Fastk, Ywhag, Tfb2m, Lars2, Rpusd3, Nrdc, Nipsnap2, Mtg1, Mrps6, Fars2, Pdk1, Cbr4, Fdx1, Nudt8, Eral1, Polq, Mrpl30, Pmpca, Elac2, Gstk1, Bcl2l1, Mrpl11,
1700066M21Rik, Pitrm1, mt-Rnr1, Mrpl33, Adprs, Gadd45gip1, Acot13, Xrcc3, Abat, Tufm, Hibch, Hspa1b, Gfm1, Hagh, Nme4, Mccc2, Bckdhb, Bckdk, Flad1, Pam16, Cdk1, Hadhb, Suclg1, Grpel1, Mrpl44,
Mrpl45, Hsd17b8, Ears2, Agxt, Hspa9, Mrpl46, Phykpl, Sardh, Mccc1, Pabpc5, Iars2, Echdc2, Hykk, Pycr2, Mtnap1, Shmt2, Casq1, Mrps2, Mrps26, Mrps10, Pccb, Pdha2, Nmnat3, Mrpl43, Dhx30,
Coq3, Acadm, Dnajc15, Acot11, Fastkd1, Dtymk, Mrpl55, Lyrm7, Tyms, Aldh6a1, Mocs1, Pcca, Mterf2, Fdps, Mrps9, Nat8l, Mrpl58, Ccar2, Dld, Cs, Mrps5, Trmt10c, Fh1, Ndufaf1, Dusp21,
Hmgcl, Cox15, Mrpl10, Dlst, Nipsnap1, Hsd17b10, Etfa, Mthfs, Slc25a5, Acsm4, Mrpl2, Angel1, Them5, Grpel2, Aass, Acacb, Gtpbp8, Aldh4a1, Fdx2, Fahd1, Acsm3, Rtn4ip1, Cpt2, Nags, Pdhx,
Top3a, Sdhaf2, Nudt1, Cox10, Foxo3, Ndufaf8, Mthfd1l, Tsfm, Echs1, Rbfa, Nsun3, Acsm1, Cyp11a1, Mrpl21, Mrpl53, Mrpl51, Mrpl3, Mcm8, Coq4, Mrpl14, Polrmt, Ptcd3, Mrps17, Lrpprc, Mrps16,
Tfam, Hspe1, Sirt5, Bckdha, Aldh18a1, Mrpl37, Mcat, Ak3, Mrps12, Top1mt, Hax1, Mterf3, Parg, Me2, Idh3a, Acss1, Acss3, Ssbp1, Clpx, Mrpl48, Prodh, Shc1, Grsf1, Kyat1, Spata18,
Pde12, Acat1, Pdhb, Vdac2, Mrpl42, Mrpl28, Pif1, Ogdh, Capn10, Rcc1l, Csl, Aldh2, Mrps31, Nfs1, Aco2, Mrps30, Ppif, Trmt2b, Slc27a3, Mrpl49, Hint2, Bcat2, Nln, Sdhc, Dna2,
Dglucy, Uqcrc1, Creb1, Myg1, Timm44, Nadk2, Hadha, Mrps21, Mterf1a, Trap1, Iscu, Pars2, Bdh1, Mrpl27, Lactb2, Pusl1, Mrps18b, Angel2, Acsm2, Dap3, Bola3, Etfdh, Rpusd4, Sdhb, Mrpl47,
Gtpbp6, Snca, Ogdhl, Oat, Acaa2, Auh, Mrps27, Mrpl34, Alkbh7, Mthfd2, Mrm3, Styxl1, Ptpn1, Mtif2, Atg4d, Twnk, Mrpl35, Atad3a, Mrpl32, Atp5f1b, Pdk4, Otc, Neurl4, Dnaja3, Mrpl57,
Aadat, Mrps28, Pdha1, Iba57, Pdss1, Mrpl24, Pgk1, Mrpl52, Sirt4, Rida, Acot7, Trmt5, Uqcc2, Mpg, Mrpl50, Dhtkd1, Hspe1-rs1, Mrpl39, Acadvl, Dhfr, Polg, Me3, Pnpt1, Hspd1, Mrps24,
Sars2, mt-Rnr2, Abhd11, Mrpl4, Glud1, Cbr2, Prorp, Gfm2, Adhfe1, Tars2, Prdx1, Pycr1, Mrpl54, Malsu1, Rexo2, Dnajc19, Acsm5, Coq5, Acad8
